Organism: Xenopus tropicalis
Source: Alliance of Genome Resources disease annotations
Evidence codes: IEA electronic annotation

Associated genes (1):
- vdr (vitamin D receptor): implicated via orthology, IEA based on VDR (Hsa), Vdr (Rno)

Disease: vitamin D-dependent rickets type 2A
A vitamin D-dependent rickets that is characterized by abnormally high levels of calcitriol and that has material basis in mutation in the gene encoding the vitamin D receptor (VDR) on chromosome 12q.
Identifier: DOID:0080884
Synonyms: generalized resistance to 1,25-dihydroxyvitamin D; HVDRR; hypocalcemic vitamin D-resistant rickets; PDDR IIA; Pseudovitamin D-Deficiency, Type IIA; rickets-alopecia syndrome
Parent terms: is a autosomal recessive disease; is a vitamin D-dependent rickets
